GO term: negative regulation of transcription initiation by RNA polymerase II
Species: Homo sapiens
Database: Gene Ontology annotations
Description: Any process that decreases the rate, frequency or extent of a process involved in starting transcription from an RNA polymerase II promoter.
Identifier: GO:0060633
Synonyms: negative regulation of transcription initiation from RNA polymerase II promoter
Parent terms: is a negative regulation of transcription by RNA polymerase II; is a regulation of transcription initiation by RNA polymerase II; is a negative regulation of DNA-templated transcription initiation
Regulates: negatively regulates transcription initiation at RNA polymerase II promoter
Child terms with annotated genes: negative regulation of RNA polymerase II transcription preinitiation complex assembly (4)
Aspect: biological process
Evidence codes: IBA biological aspect of ancestor; IDA direct assay; IEA electronic annotation; IMP mutant phenotype; TAS traceable author statement

Genes annotated directly (6):
- MYC (MYC proto-oncogene, bHLH transcription factor): involved in, IDA PMID:29203640
- SUMO1 (small ubiquitin like modifier 1): involved in, IMP PMID:15637059
- HEY2 (hes related family bHLH transcription factor with YRPW motif 2): involved in, IDA PMID:10692439
- ZNF451 (zinc finger protein 451): involved in, IMP PMID:24324267; IBA
- HDAC3 (histone deacetylase 3): involved in, TAS
- CTNNBIP1 (catenin beta interacting protein 1): involved in, IDA (part of negative regulation of canonical Wnt signaling pathway) PMID:11751639

Genes annotated directly: involved in, TAS; IEA (4):
- NCOR1 (nuclear receptor corepressor 1)
- NCOR2 (nuclear receptor corepressor 2)
- SIN3A (SIN3 transcription regulator family member A)
- SIN3B (SIN3 transcription regulator family member B)

Further genes annotated to more specific terms (4):
- THRA (thyroid hormone receptor alpha)
- DRAP1 (DR1 associated protein 1)
- HMGB1 (high mobility group box 1)
- DR1 (down-regulator of transcription 1)
